# amiodarone

Organism: Homo sapiens
Source: DSigDB
Evidence: PubChem bioassay activity

Targets (5):
- CBX1 (chromobox 1): Potency 44.6684 uM
- GMNN (geminin DNA replication inhibitor): Potency 12.9953 uM; Potency 20.5962 uM
- MTOR (mechanistic target of rapamycin kinase): Potency 13.0918 uM
- CYP2D6 (cytochrome P450 family 2 subfamily D member 6 (gene/pseudogene)): Potency 31.6228 uM
- CYP1A2 (cytochrome P450 family 1 subfamily A member 2)
